spliceosome conformational change to release U4 (or U4atac) and U1 (or U11)
Macaca mulatta, Gene Ontology annotations

Rearrangement of the pre-catalytic spliceosome containing U4 (or U4atac) and U1 (or U11) snRNPs to unpair U4 (or U4atac) from U6 (or U6atac) and release it from the spliceosomal complex along with U1 (or U11).

Identifier: GO:0000388
Parent terms: is a protein-RNA complex assembly; part of spliceosomal conformational changes to generate catalytic conformation
Aspect: biological process
Evidence codes: IBA biological aspect of ancestor; IEA electronic annotation

Genes annotated directly (1):
- SNRNP200 (small nuclear ribonucleoprotein U5 subunit 200): involved in, IBA; IEA
